leading strand elongation
Arabidopsis thaliana, Gene Ontology annotations

The process in which an existing DNA strand is extended continuously in a 5' to 3' direction by activities including the addition of nucleotides to the 3' end of the strand, complementary to an existing template, as part of DNA replication. Leading strand elongation proceeds in the same direction as the replication fork.

Identifier: GO:0006272
Parent terms: is a DNA strand elongation involved in DNA replication
Aspect: biological process
Evidence codes: IBA biological aspect of ancestor

Genes annotated directly: involved in, IBA (6):
- PCNA1 (proliferating cellular nuclear antigen 1)
- NF-YB11 (nuclear factor Y, subunit B11)
- TIL1 (DNA polymerase epsilon catalytic subunit)
- PCNA2 (proliferating cell nuclear antigen 2)
- TIL2 (DNA polymerase epsilon catalytic subunit)
- ICU2 (DNA-directed DNA polymerase)
